LS_10min_LPS vs ctrl_RAW264.7_macrophage (Mouse) [20222745]
Mus musculus (genes given as human orthologs), Harmonizome dataset SILAC Phosphoproteomics Signatures of Differentially Phosphorylated Proteins for Drugs

Study: PMID:20222745
Set type: drug perturbation
Association: protein-drug associations by differential phosphorylation of protein following treatment of cells with drug
Measurement: protein phosphorylation by SILAC

Increased phosphorylation (115):
ABCF1 ACACA AFDN AP3D1 ARGLU1 ARHGAP30 ARHGEF1 ARHGEF6 AZI2 BRD2 CANX CDK12 CHD1 CHD4 CHKA CIT CLNS1A CTR9 DDX46 DDX55 DIS3L2 DNAJC2 DNAJC5 DYNC1LI1 EEF1D
EIF2S2 EIF3B EIF3J EIF4B EIF4G1 EIF5B EPS15 ERCC6L FAM76B FKBP15 FNBP4 FTH1 GNL1 GOLM1 GPATCH2 GPATCH4 GTPBP1 H1-3 H1-4 H1-5 HIPK1 HNRNPU HTATSF1 JUN KPNA3
LARP1 LCP1 LIG1 LIG3 LMNA LNPK LRRFIP1 MACIR MAP3K20 MCM2 MTA3 MTBP MTDH MYH9 NDRG2 NEK3 NHSL3 NIPBL NKAP NOP56 NPM1 NRBF2 NRBP1 NUCKS1 NUCLEOLIN
PA2G4 PAG1 PAK4 PDCD4 PDIA6 PDPK1 PGK1 PI4KA PLEKHO2 PPP4R2 PRKAG2 PRRC2A PSMA3 PTPN18 RALBP1 RBM19 REPS1 RIPK2 RNF20 RPL30 RPS6 RUBCN SDE2 SIK3 SLX9
SPOUT1 SRRM1 SRRM2 SRSF11 SSRP1 ST13 STK3 TEX264 TFDP1 TFG TMEM87A WEE1 YBX1 YBX3 ZFC3H1

Decreased phosphorylation (9):
CHLSN GNL3 AHNAK2 TMEM87B CUL3 AGPS ZW10 UBA2 KBTBD11
